microRNA set: RNA polymerase II core complex
Species: Homo sapiens
Database: miEAA, miRPathDB GO Cellular component mature

microRNAs (1):
hsa-let-7b-5p
